# Foxc2 (forkhead box C2)

Organism: Mus musculus
Source: TFLink, small- and large-scale evidence

Targets (8):
Cxcr4, Dll4, Gja4, Hand1, Hey2, Itgb3, Litaf, Tbx1
